# abnormal pulmonary circulation

Organism: Mus musculus (genes given as human orthologs)
Source: Harmonizome dataset MPO Gene-Phenotype Associations
Set type: phenotype
Association: gene-phenotype associations from phenotyping studies of knockout mice
Measurement: association by various assays depending on phenotype

any anomaly in the circulation of blood through the lungs (Mammalian Phenotype Ontology, MP_0002295)

Genes (60):
ABCA1, ABCA3, ADM, ALPL, AP3B1, ASH1L, ATOX1, ATP7A, CAV1, CHD2, COL1A1, CRHR1, CXADR, EPHA3, F13A1, FBLN5, FBN1, FGF10, FGFR2, FOXF1, GBA1, GIT1, GPR4, GRIN1, GSN,
HEG1, HOPX, HSPA5, HSPG2, INPP5D, LMF1, LOX, LPAR4, LPCAT1, LYZ, MAN1A2, MMP10, MMUT, MRTFB, NFE2L2, NKX2-1, NOS3, NPR1, NTF3, NTRK3, PDGFA, PLAT, PRDX6, PSEN2, PTGER4,
RELB, RSPO2, SCG5, SLIT3, TGFB3, TGFBR1, TGFBR2, THBS1, TIMP1, WNT7B

Link: http://www.informatics.jax.org/searches/Phat.cgi?id=MP:0002295
